Organism: Mus musculus
Source: MSigDB 2026.2.Mm, GO biological process

Members (7):
- Pcf11 (PCF11 cleavage and polyadenylation factor subunit)
- Ppp1ca (protein phosphatase 1 catalytic subunit alpha)
- Ppp1r10 (protein phosphatase 1, regulatory subunit 10)
- Prr3 (proline-rich polypeptide 3)
- Scaf4 (SR-related CTD-associated factor 4)
- Scaf8 (SR-related CTD-associated factor 8)
- Setx (senataxin)

Gene list: GOBP_TERMINATION_OF_RNA_POLYMERASE_II_TRANSCRIPTION_POLY_A_COUPLED
termination of RNA polymerase II transcription, poly(A)-coupled
Exact source: GO:0030846
